Organism: Danio rerio
Source: FishEnrichr library WikiPathways 2018
Set type: genes taking part in a curated pathway

Genes (74):
- atf1 (activating transcription factor 1)
- atf2 (activating transcription factor 2)
- badb (BCL2 associated agonist of cell death b)
- bcl2a (BCL2 apoptosis regulator a)
- bcl2l1 (BCL2 like 1)
- bcl2l11 (BCL2 like 11)
- cbl (Cbl proto-oncogene)
- cdc42l (cell division cycle 42, like)
- chek1 (checkpoint kinase 1)
- cisha (cytokine inducible SH2 containing protein a)
- creb1a (cAMP responsive element binding protein 1a)
- crk (CRK proto-oncogene, adaptor protein)
- crkl (CRK like proto-oncogene, adaptor protein)
- csf2rb (colony stimulating factor 2 receptor subunit beta)
- dnm2a (dynamin 2a)
- foxo1a (forkhead box O1 a)
- fynb (FYN proto-oncogene, Src family tyrosine kinase b)
- gab1 (GRB2 associated binding protein 1)
- gab2 (GRB2 associated binding protein 2)
- gata1a (GATA binding protein 1a)
- gata2a (GATA binding protein 2a)
- grb2b (growth factor receptor bound protein 2b)
- gsk3ab (glycogen synthase kinase 3 alpha b)
- gsk3ba (glycogen synthase kinase 3 beta, genome duplicate a)
- hrasa (HRas proto-oncogene, GTPase a)
- hspb1 (heat shock protein family B (small) member 1)
- id1 (inhibitor of DNA binding 1, HLH protein)
- inpp5d (inositol polyphosphate-5-phosphatase D)
- jak1 (Janus kinase 1)
- jak2b (Janus kinase 2b)
- kcnip3b (potassium voltage-gated channel interacting protein 3b)
- kras (KRas proto-oncogene, GTPase)
- lck (LCK proto-oncogene, Src family tyrosine kinase)
- lyn (LYN proto-oncogene, Src family tyrosine kinase)
- map2k1 (mitogen-activated protein kinase kinase 1)
- mapk1 (mitogen-activated protein kinase 1)
- mapk14a (mitogen-activated protein kinase 14a)
- mapk3 (mitogen-activated protein kinase 3)
- mapk7 (mitogen-activated protein kinase 7)
- mapk8a (mitogen-activated protein kinase 8a)
- mapk9 (mitogen-activated protein kinase 9)
- mapkapk2a (MAPK activated protein kinase 2a)
- matk (megakaryocyte-associated tyrosine kinase)
- mmp2 (matrix metallopeptidase 2)
- mmp9 (matrix metallopeptidase 9)
- nfkb1 (nuclear factor of kappa light polypeptide gene enhancer in B-cells 1)
- pak1 (p21 protein (Cdc42/Rac)-activated kinase 1)
- pik3ca (phosphatidylinositol-4,5-bisphosphate 3-kinase, catalytic subunit alpha)
- pik3cd (phosphatidylinositol-4,5-bisphosphate 3-kinase, catalytic subunit delta)
- pik3r1 (phosphoinositide-3-kinase, regulatory subunit 1 (alpha))
- pik3r2 (phosphoinositide-3-kinase, regulatory subunit 2 (beta))
- ppp2cab (protein phosphatase 2 catalytic subunit alpha b)
- prkacaa (protein kinase, cAMP-dependent, catalytic, alpha, genome duplicate a)
- prkcbb (protein kinase C, beta b)
- ptk2ab (protein tyrosine kinase 2ab)
- ptpn11a (protein tyrosine phosphatase non-receptor type 11a)
- ptpn6 (protein tyrosine phosphatase non-receptor type 6)
- pxna (paxillin a)
- rac1a (Rac family small GTPase 1a)
- rac2 (Rac family small GTPase 2)
- rack1 (receptor for activated C kinase 1)
- raf1a (Raf-1 proto-oncogene, serine/threonine kinase a)
- rap1aa (RAP1A, member of RAS oncogene family a)
- rapgef1a (Rap guanine nucleotide exchange factor (GEF) 1a)
- rxraa (retinoid X receptor, alpha a)
- selp (selectin P)
- slc2a1a (solute carrier family 2 member 1a)
- socs2 (suppressor of cytokine signaling 2)
- spi1b (Spi-1 proto-oncogene b)
- src (SRC proto-oncogene, non-receptor tyrosine kinase)
- stat1a (signal transducer and activator of transcription 1a)
- stat3 (signal transducer and activator of transcription 3 (acute-phase response factor))
- syk (spleen tyrosine kinase)
- vcla (vinculin a)

Set: IL-3 Signaling Pathway WP1359
